# AMP salvage

Organism: Canis lupus familiaris
Source: Gene Ontology annotations
Aspect: biological process
Evidence codes: IBA biological aspect of ancestor; IEA electronic annotation

The chemical reactions and pathways resulting in the formation of adenosine monophosphate (AMP) from derivatives of it (either adenine, ADP or adenosine 3',5'-bisphosphate) without de novo synthesis.

Genes annotated directly (1):
- APRT (adenine phosphoribosyltransferase): involved in, IBA; IEA

Genes annotated directly: involved in, IEA (4):
ADA ADK ADSL ADSS1

Identifier: GO:0044209
Synonyms: adenosine monophosphate salvage; AMP biosynthetic process via salvage pathway
Parent terms: is a AMP biosynthetic process; is a purine ribonucleotide salvage
